ATP-dependent DNA helicase activity (GO:0004003)
Caenorhabditis elegans, WormEnrichr library GO Molecular Function 2018

Set type: genes annotated to a Gene Ontology molecular function

Genes (20):
- C11G6.2 (ATP-dependent DNA helicase)
- chl-1 (ATP-dependent DNA helicase chl-1)
- dna-2 (DNA replication ATP-dependent helicase/nuclease DNA2)
- dog-1 (Helicase ATP-binding domain-containing protein)
- helq-1 (Helicase POLQ-like)
- him-6 (RecQ-like DNA helicase blm-1)
- K02F3.12 (Putative ATP-dependent DNA helicase Q1)
- pif-1 (ATP-dependent DNA helicase;ATP-dependent DNA helicase PIF1)
- rad-50 (DNA repair protein rad-50;Zinc-hook domain-containing protein)
- rcq-5 (ATP-dependent DNA helicase)
- rha-1 (ATP-dependent RNA helicase A;RNA helicase)
- rtel-1 (Regulator of telomere elongation helicase 1 homolog)
- ruvb-1 (RuvB-like 1)
- ruvb-2 (RuvB-like 2)
- wrn-1 (ATP-dependent helicase wrn-1)
- xpb-1 (General transcription and DNA repair factor IIH helicase/translocase subunit XPB)
- xpd-1 (General transcription and DNA repair factor IIH helicase subunit XPD)
- Y116F11A.1 (ATP-dependent DNA helicase)
- Y54E2A.4 (Activating signal cointegrator 1 complex subunit 3;SEC63 domain-containing protein)
- ythc-2 (putative ATP-dependent RNA helicase spindle-E)
